peripheral nervous system
Homo sapiens, Harmonizome dataset TISSUES Text-mining Tissue Protein Expression Evidence Scores

The peripheral nervous system (PNS) connects the central nervous system (CNS) to sensory organs (such as the eye and ear), other organs of the body, muscles, blood vessels and glands. (BRENDA Tissue and Enzyme Source Ontology, BTO_0001028)

Set type: tissue
Association: protein-tissue associations from automated text-mining of biomedical literature
Measurement: association by text-mining

Genes (1645):
NGF, TRPV1, TAC1, CALCA, PMP22, NF1, MPZ, MAG, TRPA1, NPS, BDNF, NPY, NTF3, TH, NGFR, GDNF, NF2, SCN10A, TRPM8, NRG1, MBP, REN, GAL, CNTF, DBH,
PRX, INS, P2RX3, SOX10, ACHE, GAP43, NTF4, GJB1, CHAT, GFAP, VIP, SCN8A, ENO2, CALB1, GRM6, KNG1, TRPM1, B3GAT1, LEP, ATF3, ACE, EGR2, SST, MYCN, CALB2,
ARTN, GALC, SYP, ASIC3, RCVRN, CNTNAP1, BCS1L, POU4F1, SEMA3A, SCN3A, NRTN, ASCL1, ASIC2, AKR1B1, BCHE, FOS, GAN, MARCHF7, TACR1, ASIC1, TRPV2, DAG1, MTMR2, CHRNA4, FN1,
FSCN1, PVALB, ADCY2, TRPV4, POMC, TTR, NYX, ERBB3, NEUROG1, SCN9A, NFASC, CST7, VSX2, TRPV3, NPPA, OPRM1, ANK1, CNGA2, TNF, FGF2, NES, JUN, NOTCH1, P2RX4, ADCYAP1,
NCAM1, EDA, P2RX2, SLC18A3, CCK, TMTC1, IL6, RET, AMY1C, AMY1B, AMY1A, LAMA2, CALM3, CALM2, CALM1, CNR1, NTS, VSX1, IL1B, ARSA, CNP, AVP, CNGA4, PDYN, CRH,
KCNQ2, GRIA4, SLC6A2, PNPLA6, DNAH8, IGF1, BSN, PMP2, AKT1, ADRB2, LAMB2, MAP1B, MRGPRD, NEFH, PNMT, KCNA1, ERBB2, GDAP1, GLDN, UCP1, NEFM, GPR179, RHO, KCNA2, HTR3A,
ERBB4, GCG, NRP1, NRCAM, POU3F1, PPY, TNC, DNM2, GLB1, HTRA1, CREB1, PRNP, F2RL1, CASP3, PAX3, TGFB1, GDF5, ALB, STMN2, PHOX2A, SCN11A, FGF1, GALR2, CDH2, AIF1,
NEUROD1, CNGB1, NEFL, PLXNA4, L1CAM, ATOH1, ANK3, SBF2, FXN, LGALS4, ISL1, RGS11, SLC17A7, MRGPRX1, GJD2, PNOC, ANO2, CADM4, SYN1, POU4F2, DST, ROBO2, ADRB1, CNTN2, SCN4A,
CD34, MYO7A, DES, GRB2, CHGA, MNX1, RBFOX3, MAL, GNB5, CACNA1H, LGI4, MAP2, CLDN1, GPC3, S100B, GAD2, TSPO, CACNA1B, RS1, GALR1, CLDN7, DECR1, GRM1, CTBP2, ACP3,
CADM3, GRIA1, PSPN, TP53, CD44, NTRK2, GRP, HCN1, GABBR1, POU4F3, DRP2, STOML3, HYCC1, DMD, OMG, RGS9BP, LGI1, NTRK1, GRIK1, PLP1, TUBA1A, NOS3, CD4, P2RX1, DHH,
THY1, NDRG1, SEMA3F, MTM1, DSCAM, CD68, SOX2, SLC1A2, MMP9, P2RX7, BAX, CCL2, ADRB3, SLC17A8, RAC1, GALR3, SLC17A6, OPN4, SPTBN4, PENK, NPR1, SH3TC2, SDHD, RAC3, SLC1A7,
EGFLAM, SPTLC1, FAAH, SLC12A6, SOD2, P2RY2, PYY, MAPT, GRM2, ALPP, GUCY2D, ELAVL3, RTN4R, GUCY2C, UTRN, SRC, PSAP, HCN4, HCN2, NEUROG2, ALK, PTN, GRIN2B, COL6A1, NDUFB11,
TYRO3, SCG2, GARS1, KCNK4, PCNA, LGALS1, NOS1, TAP1, APOE, PTGS2, RUNX1, MC4R, SHH, NRP2, CDH23, MECOM, GNAT3, EBF1, DPYSL5, VGF, KCNA4, KCNK18, CRX, FGFR1, SERPINE2,
ELAVL2, ANO1, KLF10, GNRH1, DNTT, RGS7, NINJ1, PLXNA3, NMNAT1, CAMP, NOTCH3, CNGA3, MGAM, RIC8B, STAT3, UGT8, TRPM5, NID1, TRH, SLC2A1, PTPRZ1, CARTPT, GRM5, KIRREL2, EGR3,
CCR2, FUT4, RTN4, CSPG5, KCNQ3, EZR, CDC42, EDN1, MTOR, APOD, GRM4, DYNC1H1, NTRK3, SMARCB1, RFX1, GAL3ST1, GJC3, CD79A, SMUG1, TLX3, MMP2, NAB2, NOTCH4, MME, SOX3,
MDK, NEUROD4, HAND2, ARHGEF10, SDF4, EGFR, SUCLG2, TNR, GHRL, BACE1, PCDH15, ADM, ADRA2C, NGB, RDX, DLL1, LITAF, CXCL12, RAMP1, RUNX3, GFRA2, FIG4, ESPN, NAV1, CABP5,
ADRA2A, ALPG, ALPL, TNFRSF1A, SLC18A2, HSF4, MSN, TNFRSF1B, HCFC1, BMP4, DOK4, BCAN, CDH6, INSR, NTSR1, VEGFA, NCAN, ADAM22, GLRA3, SEMA6A, SDC3, OTX2, NPHP4, PIEZO2, NFIC,
EPB41L2, LRIT3, NFIX, PRKAR1A, EIF2AK3, BMP2, MRGPRX3, GAST, CFAP126, SPRR1A, ELP1, MFN2, OPRL1, FKBP1A, NOL3, CTDP1, TRPC7, IARS1, HSPA4, PLXNA1, CAPNS1, MAPK8, PCP2, DPYSL2, AKAP9,
VCAN, TLE1, SCGN, SLC10A2, CDK5, CACNA1F, ATXN3, CREB3, KIF5A, GRM7, PTEN, CREBZF, GJB6, USH1C, LEPR, SCN2A, DDC, UCN, PLCB2, VAPA, STOM, POU3F2, RTN4RL2, COMT, MLANA,
KIF1A, NMNAT2, LMNA, ADCY3, ABCA2, AMPH, CDKN2A, FEZF1, HMOX2, POU3F3, CNTFR, LGALS3, VEZF1, ECEL1, EPB41, TAMALIN, GBE1, ICAM1, GLUL, PLLP, RICTOR, GJA1, ADRA1B, EGR1, MOG,
CLDN5, SLC1A3, KCNA5, PIH1D2, NKAPD1, AGER, CX3CR1, NR3C2, NUMBL, PICK1, GNS, RAX2, EFNA5, NOG, GNB3, NMT1, HRAS, PDGFRA, GNA15, FOXI1, TACR2, P2RY6, GPHN, TLR4, GNA11,
PTPRD, INA, KCNK2, PTPN11, CAV2, DNAAF10, IL10, EDNRA, SCN7A, SNAP23, SQLE, SOX9, RTP2, NECTIN1, HRH1, TRPC4, TNXB, TNXA, SOX8, PLAT, NRG2, OPRK1, SMN2, ELAVL4, TYR,
AVIL, SULT2B1, ADRA1A, KCNA6, VIPR1, HLA-B, KLF7, FTH1, PRKN, MRGPRX2, GNAS, NAB1, IVD, ACAN, PDGFB, TRPC3, BCL2L1, CACNA1A, OPALIN, ALLC, NUMB, MAPK3, MCF2L, NR3C1, CTF1,
TRARG1, IFT122, MAP4, SYT2, MUSK, SOX11, MAPK14, GCDH, BHLHE22, TJP1, FGD4, MECP2, NT5E, PAX6, SDHB, SDC2, SLC6A4, CBS, KCTD16, TOGARAM1, NTN1, SNCG, CRCP, FAT1, AANAT,
IGHMBP2, GAD1, SYT1, SDHC, DNAH9, EDNRB, STAC2, AGTR1, NRN1, SAA1, KLK8, PLXDC1, HCRT, VWF, AVPR2, NPFF, AKAP7, CA2, FYN, TRPC1, ESR1, CCND1, CELSR3, UNC5B, GRIN2A,
PLA2G6, HTN3, BEX2, LIFR, SEMA4F, TPSG1, YARS1, ITGAM, CCKBR, AQR, FOXD3, CAV1, EBF2, ADRA1D, EDN3, ANXA2, PANX1, EBF3, BARHL1, SS18, ACTG1, FRS2, HTR1A, ST8SIA2, MYO5A,
BEX1, MLX, ZHX2, PARP1, MB, PLA2G1B, ID2, PTGER4, KDM1A, AR, KIFC2, AGT, LAMA4, CD9, OLIG2, UNC13A, UBE4B, EFNB1, DCTN1, S100A5, DPYSL3, KCNS1, LYZ, S100A6, HSPB1,
KIF1B, CPLX3, GFRA1, PROS1, GJC1, SIX1, HBA2, EPHA5, SEMA3D, RIPK4, GRXCR2, RB1, PTPN12, BMP7, SORD, GRK2, DNAH14, DNAH12, PEG10, MITF, CALCRL, EYA1, HSPB8, ACTB, DDX27,
TPRA1, ADORA1, GJB2, ESCO2, PLG, F8, MKS1, DXO, HTR3B, ATP2B2, GNAO1, ADO, HMGA2, GNAQ, CRP, KIF5B, CAST, ITGA2, PITPNM1, B9D2, NMU, USH1G, PPP1R12A, BHLHE23, CADM1,
TFAP2A, RNASEH2A, FEZF2, HEXA, FTL, APP, MRGPRE, DICER1, PKD2L1, NETO1, APLP2, SARM1, AQP4, MPO, HPX, AP2B1, DOCK7, FZD3, DPP4, DLX5, CRLF1, AQP1, KCNQ4, CCR10, GFRA3,
PLPP6, RGS3, MYCBP2, NPHP1, NEDD4L, CDH1, KCNC4, EPHB3, OR6Y1, TGFB2, SACS, DYNC1I1, BBS4, CTNNA2, SRRM1, DLG1, MRGPRX4, MTMR10, EIF4G2, EPHB1, DNAH5, HSPA9, NRL, INSRR, GRIN2D,
GNGT2, REEP1, FNBP1L, PXN, IL31, LIPE, CABP1, CX3CL1, PYGL, BDKRB2, LHX3, IGF2, KCNMA1, PTPRS, CFAP97, HES5, NOTUM, TUBG1, TRPC5, LHX2, LAS1L, RAB3A, MDM2, HBA1, UMODL1,
TRPM3, MESP2, OCLN, GPC1, EPOR, CCNA2, DCC, KIF3A, MCM8, CPLX4, CEP290, CA5B, LDLR, POU3F4, CCKAR, PTCH1, WNT1, CCL3, WNK1, KCNJ2, PLXNA2, GSN, PAM, LMO1, SETX,
CALD1, SCHIP1, VIM, PTS, KCNK9, GLI1, IL2, CNTN6, TIMM8B, TF, ITPR3, PTPN3, CASP9, CLDN19, ITPK1, ETV4, SRGAP2, KCNJ5, COPRS, CORT, CALCB, PRPH, SORT1, CD99, RPIA,
MMD, CNRIP1, METTL13, KCNT2, HOMER1, RASA1, POU6F1, SIRT2, OTUD7A, S100P, BGLAP, PTH, ASMT, FOLH1, HDHD2, MORN4, NTN3, GLTP, CXCR4, LPIN1, CDH8, ATXN2, DNAJC5, S100A1, NSF,
KCNQ5, CTSA, CLIP3, PCDH11Y, PIEZO1, PYGB, ZC4H2, ZNF423, LGI2, PTGIR, UCP3, P2RY14, TRAPPC9, PTGDS, PYGM, ASIC4, BIN1, EYA4, SEMA6D, FGFR2, KCNJ11, ITPR1, SRY, PCDH11X, GLRA2,
TGFB3, KCNE1, GATA2, LIF, EYA2, SLC12A7, UNC119B, PCDHA7, PKD2, PGR, MBTPS1, EMP3, SEMA3E, MMP3, JAK2, SPATS2L, CDH19, MAOB, TSPEAR, GRK3, ACTL6A, ITGB4, PORCN, RFXANK, ENTPD2,
OLIG3, LXN, GHRH, CCR5, CAT, GATA3, EWSR1, LAMC1, MATN3, STAP2, CANX, SHC3, TACR3, TRIOBP, FBXO17, SCARB2, SOCS3, KCNQ1, MAOA, AGO1, ADAM23, FGF8, SPON1, KCNJ10, UCN2,
MAP1S, GJC2, PI3, NDRG4, BCL2, LCMT2, SLC6A1, OR3A1, FGFR4, SLITRK6, STX1A, ATF5, RPL4, SLC12A9, CREB3L4, TULP1, TRIM37, BKGD, PDE6B, PCGF1, SEMA3B, EPHA4, PRKG1, PPT1, KCNB2,
MSX1, PROX1, CUX2, RELN, CASK, EPHB2, CNTNAP2, KIRREL3, DLG4, ODC1, MIB1, TEF, REXO2, AGRP, REG3A, PTGS1, SIRT1, SLC30A3, CD59, DSCAML1, GRIA2, TES, GALP, HBG2, BCL2L11,
CRYGD, IL1A, VCL, CPEB1, FGF13, CDKN1B, CLEC2B, GMFB, USPL1, COLQ, HRH3, HSP90AA1, CLEC10A, IQCB1, REG3G, SLC8A1, F2, PPARG, CACNA2D1, C7, KNCN, HDAC9, VANGL2, ELAVL1, SCOC,
FABP7, ROBO1, MLLT1, TTLL12, TXNL4B, SNAP25, CDK4, STX4, JAM3, SYNPR, FZD10, PGF, ITGA6, TAP2, PRSS21, COL13A1, PRL, MPP4, MIR183, BTNL2, QKI, TLR2, ARMC10, NSMF, PPEF1,
CNR2, OLFM2, ZIC1, OCM, DRAXIN, DLX1, MAPRE3, SARS1, NAV2, PLXNB2, AHNAK2, SYBU, ADAM11, SMN1, GDF15, HEY1, PHYH, TPH1, FAF1, PDC, TRPM4, HOXD10, CXCL1, RCOR1, TMEM59L,
KIF13B, REST, KCNK12, EHMT1, CHGB, CLEC3A, TPM1, GLP1R, CYBB, GAPDH, DLX3, LARS1, MGP, ATP11A, ILF3, ERC1, HTN1, FASN, ACKR1, HMMR, NELFCD, CDH4, SRGAP3, CYTH1, CNTN1,
CSN1S1, ITGA3, GDAP1L1, SEMA3C, HK1, PKD1P6, DIO2, ROBO3, KCTD12, THOC2, SLC12A8, NEDD4, KCNK10, GNG13, IGF1R, ASPA, HCN3, GOT2, EGR4, NDRG3, GLA, SYNM, CNOT2, CD36, ATP1B2,
KCNH6, SOCS2, OR2W3, CTSD, DAND5, TOP2A, MEGF10, RPS19, UBE2K, HSBP1, APTX, NXNL2, ALG13, KCNN3, RGS6, RYR2, TRPM7, PEAR1, NELL2, NFATC4, ZFTRAF1, RPGR, PNMA2, NPTXR, ZDHHC23,
PHOX2B, CACNA1G, TKT, PLCXD3, PKD1, ATP6V1F, ZC3H12D, SLC60A1, MET, EPO, ADCY1, NFKBIA, MC3R, TARDBP, DRG2, EFNB2, FXYD1, CLCA4, FKTN, CAPN1, PTCH2, NOP53, PLEK, MYOD1, SPAG1,
GCSAM, GPI, SCARB1, ABCD1, UCP2, MPZL1, ZNRF1, GPX1, ADNP, NPPB, MYLK, ADK, ATOH7, AMIGO3, OLIG1, AGRN, SRR, BRAF, GSK3B, SALL4, SV2B, B2M, CDH7, PACS1, SV2A,
KIT, C1D, GPX4, REEP2, RAB11FIP4, HMX1, CCS, S1PR3, NAIP, LTF, SALL3, PROK2, SCNM1, SPG11, VAV3, DRD2, HTR5A, SMARCA2, TTLL7, CALR, ESR2, NDN, CAMK2G, STK11, S100A4,
HES6, SEPTIN9, GPR135, SLC17A5, CLDN9, SLC12A2, SOX6, SUCLG1, SNX15, PMEL, AQP2, GLS, ADAM17, NRG3, ADA, ADAM28, AKAP1, ABCA1, IAPP, KCNJ4, MN1, PDE4A, CLCA2, ATP2B1, SLC12A1,
ADM2, PPARD, COA8, DHX15, GPX5, DAO, SYF2, CERS2, MEGF8, RAP1GAP, ANK2, IRX1, FGF5, FLRT3, MYBPC1, GCH1, TRPC6, JAG1, HRH2, ASIC5, FA2H, CAPS, KRT15, PATJ, PGM1,
KCNAB2, AGO2, MMP7, MMACHC, MYO3A, HIF1A, IFNB1, TNK2, CXCL10, NCS1, ATF4, MRGPRF, ATAD5, CDH11, ATL1, SHC2, SCNN1A, HOMER2, CCR1, RGMB, WDFY2, C1QC, OSMR, GJA3, ADGRG6,
RNASE2, CHD7, SSTR1, DLG3, ELK4, IRS1, H3-3B, H3-3A, SOX1, XIAP, PTER, PVR, KCNJ8, RIC8A, SP6, GNAT1, PRTN3, ANXA5, IL4, AMER3, FFAR3, MIF, NAALADL1, DRGX, MOB4,
STRN4, ZNF185, RAB3C, RIMS1, SCAMP2, MBOAT7, CAMK2N2, SLC30A7, MTX3, KIFAP3, PSD, SV2C, SNPH, GNAT2, UBQLN1, NAPA, DLGAP1, RESP18, MTX2, GDI2, CD6, CNGA1, LSS, NCALD, RAB3B,
PDE6C, MYO1B, GUK1, MTX1, OR4N4, TEN1, ANOS1, EMX1, PDE1C, DPY19L1, STX3, SATB2, TRIM15, TRIM10, RACGAP1, MICAL3, RAP1GAP2, IRX5, KCNJ14, GNAZ, IL1RAP, RHOU, EFNA3, GUCY1B2, GUCY1A2,
TRIM26, ASMTL, STRN, B3GNT1, RGS7BP, PCLO, CRMP1, TTL, BNIP2, EBF4, SNN, BRD1, GUCY2F, SNAPIN, H2BC21, DCD, PDIA3, LRRC3B, NDUFA9, BIN3, SLC24A1, EML5, AGPS, RP1L1, WASL,
PARP16, SHANK2, BMP8B, RLBP1, BEST2, SLC4A8, NCK1, SRGN, PIK3CB, SERPINA4, PRKCA, PPM1F, MXD4, INTU, TPTE, UNC119, TMEM132D, PSMD13, PPARGC1B, CBLN2, SLC36A2, CADM2, YJU2B, NR2E3, PGRMC1,
PAH, GUCA1B, IFT88, PAM16, MBTPS2, PDE9A, RAP2B, RAB1B, IPCEF1, SAR1A, MATN2, ARF3, TBX1, CRNN, KPNA3, CHRM4, STX8, PSENEN, MPDZ, SH3KBP1, LSR, GGN, SQOR, DACT2, OR1D2,
SETD2, SLC7A4, CXCL5, ERMN, ALDH4A1, PRDM8, NXNL1, PITPNM2, PREX2, SEMA5B, PASK, GDF2, SYT7, IGSF8, VIPR2, PGRMC2, CACNA2D3, ACCS, RTP1, CA1, ARL2, PDE1A, IFT140, CTXN1, IFT52,
SETD1A, IVL, IRX2-DT, PCDH20, ABI3BP, KIF20B, KPNA1, SON, ABLIM1, CABP2, IRX6, MARVELD2, GLRA1, NOCT, ATIC, CHD4, BANF1, PSMA2, CPLX1, SLC25A37, MFF, SEMA6B, GPSM2, SLC32A1, AGAP3,
PALS1, RPE65, STK39, FOXS1, BBS2, GNB4, RTTN, CEP131, TXLNA, SRPX2, PLAAT5, ODF2, SLC22A9, GRIN2C, SGCZ, CDNF, SLC22A11, SIX4, CAMK4, KIF17, EVI2A, MYO1H, CD2BP2, PTCHD3, AGAP2,
SESTD1, FGF3, CBLN3, PGLS, INVS, GFI1, WDR5, SORBS3, GPR176, NUBP1, PAX2, MAVS, TMEM127, EMP1, ATP6V1E1, PPEF2, ASNS, DYNC2LI1, CACNA1D, ATL3, CNGB3, APOL3, RPH3A, LMTK1, SLC4A7,
CTNND1, DDX52, TTLL6, TRANK1, SDHAF2, SERPINB8, ITPR2, CLDN15, IFT54, SEC24A, TUBB, TIPARP, TFAP2E, MAGI2, CBLN1, EDDM3B, STAT1, SDHA, IL6R, ISCU, PIK3CG, TRIM47, BEST1, DCX, GRXCR1,
COPA, PPP1R1C, JMJD6, CLCA1, CP, ARRB1, CHD3, ART3, MAP1A, BAG2, PTOV1, FGFR3, VAMP1, TTC8, PTPRG, KITLG, ADAM21, FGF10, ANKRD1, PLXDC2, CRIP1, OR51E1, EGLN1, ITCH, AHNAK,
PLCB4, EMX2, BORA, SHANK3, NCBP1, GDF11, GPR148, CST4, RPS6KA6, HNRNPR, NGDN, PDE6G, CDH15, S1PR4, RIMS3, GUCY1A1, RGS1, RASGRP4, BIRC2, KLF6, PPM1G, CAPZA1, ST8SIA4, B4GALT6, SH3GL2,
PZP, LHX4, GIP, NR1H4, ELOA, CDH9, IFT57, SIM2, ATP5MC3, PDZD4, S1PR5, TET3, FOXG1, GUCY1B1, CDH10, CITED2, ERC2, SLC22A20P, SLC24A4, ABHD6
